microRNA set: positive regulation of vascular wound healing (GO:0035470)
Species: Homo sapiens
Database: miEAA, GO Annotations mature

microRNAs (1):
- hsa-miR-451a
